Organism: Homo sapiens
Source: Harmonizome dataset GO Biological Process Annotations 2015
Set type: biological process

Genes (2):
- RAB11A (RAB11A, member RAS oncogene family)
- RAB27A (RAB27A, member RAS oncogene family)

Gene set: multivesicular body organization
A process that is carried out at the cellular level which results in the assembly, arrangement of constituent parts, or disassembly of a multivesicular body. A multivesicular body is a type of late endosome in which regions of the limiting endosomal membrane invaginate to form internal vesicles; membrane proteins that enter the internal vesicles are sequestered from the cytoplasm. (Gene Ontology, GO_0036257)
Link: http://amigo.geneontology.org/amigo/term/GO:0036257
